Organism: Canis lupus familiaris
Source: Gene Ontology annotations
Aspect: biological process
Further genes annotated only to more specific terms: 339
Evidence codes: IEA electronic annotation

Genes annotated directly: involved in, IEA (24):
LOC102154725, FAR1, LOC102153215, A0A8I3Q042, ELOVL3, ELOVL1, FDFT1, PRKAA2, ELOVL2, ELOVL7, HSD17B12, SC5D, ELOVL4, FAXDC2, PRKAA1, DOLPP1, A0A8I3PBT3, ACLY, ACACA, SELENOI, ELOVL6, AGPS, FASN, MLXIPL

GO term: lipid biosynthetic process
The chemical reactions and pathways resulting in the formation of lipids, compounds soluble in an organic solvent but not, or sparingly, in an aqueous solvent.
Identifier: GO:0008610
Synonyms: lipid anabolism; lipid biosynthesis; lipid formation; lipid synthesis; lipogenesis
Parent terms: is a lipid metabolic process; is a biosynthetic process
Child terms with annotated genes: fatty acid biosynthetic process (73); steroid biosynthetic process (51); isoprenoid biosynthetic process (24); ether lipid biosynthetic process (6); phospholipid biosynthetic process (155); glycolipid biosynthetic process (60); sphingolipid biosynthetic process (71); glycerolipid biosynthetic process (141); neutral lipid biosynthetic process (18); fatty acid derivative biosynthetic process (16)
